childhood spinal muscular atrophy
Homo sapiens, Rat Genome Database disease ontology annotations

A spinal muscular atrophy that is associated with the survival of motor neuron protein in childhood and that has material basis in variation in the SMN gene.

Identifier: DOID:0060160
Synonyms: spinal muscular atrophies of childhood; spinal muscular atrophy 1; spinal muscular atrophy of childhood; survival motor neuron spinal muscular atrophy
Parent terms: is a spinal muscular atrophy; is a Nervous System Heredodegenerative Disorders
Child terms with annotated genes: intermediate spinal muscular atrophy (1); spinal muscular atrophy with progressive myoclonic epilepsy (1); juvenile spinal muscular atrophy (2); Werdnig-Hoffmann disease (4); Spinal Muscular Atrophy with Congenital Bone Fractures (2); Monomelic Amyotrophy (3)
Evidence codes: EXP inferred from experiment

Genes annotated directly (3):
- DYNC1H1 (dynein cytoplasmic 1 heavy chain 1): EXP from CTD
- SMN1 (survival of motor neuron 1, telomeric): EXP from CTD PMID:17924536
- SMN2 (survival of motor neuron 2, centromeric): EXP from CTD

Further genes annotated to more specific terms (8):
SPTAN1 ASCC1 SLIT1 RYR3 ARPP21 TRIP4 VPS54 ASAH1
